Organism: Mus musculus
Source: Gene Ontology annotations
Aspect: biological process
Evidence codes: IDA direct assay; IEA electronic annotation; IMP mutant phenotype; ISO sequence orthology

Genes annotated directly (4):
- Cadm1 (cell adhesion molecule 1): involved in, IDA (occurs in hippocampal formation) PMID:23209303; IMP (occurs in hippocampal formation) PMID:23209303
- Dag1 (dystroglycan 1): involved in, IDA (occurs in GABA-ergic synapse; occurs in neocortex) PMID:27707967; IDA (occurs in GABA-ergic synapse; occurs in hippocampal formation) PMID:27707967; IMP (occurs in GABA-ergic synapse; occurs in neocortex) PMID:27707967; IMP (occurs in GABA-ergic synapse; occurs in hippocampal formation) PMID:27707967
- Farp1 (FERM, ARH/RhoGEF and pleckstrin domain protein 1): involved in, ISO; IEA
- Tenm2 (teneurin transmembrane protein 2): involved in, ISO

GO term: retrograde trans-synaptic signaling by trans-synaptic protein complex
Cell-cell signaling from postsynapse to presynapse, across the synaptic cleft, mediated by trans-synaptic protein complex.
Identifier: GO:0098942
Parent terms: is a retrograde trans-synaptic signaling; is a trans-synaptic signaling by trans-synaptic complex
